GO term: response to hormone
Species: Bos taurus
Database: Gene Ontology annotations
Description: Any process that results in a change in state or activity of a cell or an organism (in terms of movement, secretion, enzyme production, gene expression, etc.) as a result of a hormone stimulus.
Identifier: GO:0009725
Synonyms: response to hormone stimulus
Parent terms: is a response to endogenous stimulus; is a response to chemical
Child terms with annotated genes: cellular response to hormone stimulus (242); response to prostaglandin (11); response to gonadotropin (9); response to peptide hormone (145); response to estrogen (25); response to leptin (12); response to steroid hormone (77); response to parathyroid hormone (3); response to thyroid hormone (2); response to insulin-like growth factor stimulus (2)
Aspect: biological process
Evidence codes: IBA biological aspect of ancestor; IEA electronic annotation; ISS sequence or structural similarity

Genes annotated directly (1):
- GHRL (ghrelin and obestatin prepropeptide): involved in, ISS

Genes annotated directly: involved in, IEA (5):
- AKT1 (AKT serine/threonine kinase 1)
- FOXC2 (forkhead box C2)
- HCLS1 (hematopoietic cell-specific Lyn substrate 1)
- RERG (RAS like estrogen regulated growth inhibitor)
- SRF (serum response factor)

Genes annotated directly: involved in, IBA (8):
LOC112442231, NOS2, NOS3, POR, TIMP1, TIMP2, TIMP3, TIMP4

Further genes annotated to more specific terms (294):
A0AAA9TJD5, A0AAF6YHR7, A0AAF6ZDH4, A1BG, ABCA2, ABHD2, ACE, ACTN2, ACTN4, ADIPOQ, ADIPOR2, ADRA2A, AGRP, AGT, AGTR1, AGTR2, AGTRAP, AHCYL1, AKT2, ANXA1, APPL2, AQP1, AR, ASH2L, ASIP,
ATP1A2, AVPR1A, AVPR1B, AVPR2, BBS2, BBS4, BCAR3, BCAS3, BGLAP, C16H1orf116, C2CD5, CA2, CAMK2A, CASP9, CAV2, CCDC62, CDK12, CELA2, CITED1, CITED2, CITED4, CLDN18, CPEB2, CREB1, CRHR1,
CRY1, CRY2, CSF2RA, CSN1S1, CSN1S2, CSN2, CSN3, CSNK2B, CTSS, CYP11A1, CYP11B1, CYP27B1, DAXX, DDX17, DDX5, DNAJA1, EDN1, EDNRA, EIF6, EP300, EPRS1, ESR1, ESR2, ESRRA, ESRRB,
ESRRG, F1MU47, FER, FOXO1, FSHR, GCG, GCGR, GH1, GHR, GHRHR, GHSR, GLP1R, GLP2R, GNAI1, GNAQ, GNAS, GNB1, GNG2, GNRHR, GOT1, GPER1, GPLD1, GPR173, GPR22, GRB14,
GRB2, GSK3A, GSK3B, HCRTR1, HCRTR2, HDAC9, HNF4G, HRAS, IGF1, IGF1R, IGF2, IGFBP2, IGFBP3, IGFBP5, IL10, IL23R, IL6, INHBB, INPP5K, INS, INSIG1, INSIG2, INSR, INSRR, IRS1,
IRS2, IRS4, JAK1, JAK2, JAK3, JUN, JUNB, JUND, KAT2B, KCNQ1, KDM4C, KLF9, KMT2D, KRT19, LALBA, LATS1, LATS2, LEP, LEPR, LHCGR, LOC787628, LPIN3, LRP2, MAPK3, MAPKAP1,
MAS1, MED1, MEF2C, MGARP, MIR493, MKKS, MTCL2, MTOR, NCOA1, NCOA2, NCOA3, NDEL1, NEDD4, NEUROD1, NKX3-1, NOTCH1, NPFFR1, NPFFR2, NR1D1, NR1D2, NR1H3, NR3C1, NR4A1, NR4A2, NR4A3,
NR5A1, NR5A2, NSMF, OCSTAMP, OGT, OR51E2, OTOP1, OXT, OXTR, PARK7, PCK1, PCK2, PDE3A, PDK2, PDPK1, PGR, PID1, PIK3CA, PIK3R1, PIK3R2, PIK3R3, POMC, POU4F2, PPARG, PRKACA,
PRKAR1A, PRKCD, PRKCI, PRLH, PRLR, PROKR1, PROKR2, PTF1A, PTGER1, PTGER2, PTGER4, PTGFR, QRFPR, RAB13, RAB31, RAB8A, RAF1, RARA, RARB, RARG, RB1, RBBP5, RBFOX2, REG3A, RELA,
RETN, ROCK1, RPS6KB1, RWDD1, RXFP2, RXRA, RXRB, RXRG, SCN11A, SERPINB9, SFR1, SHC1, SIRT1, SLC25A33, SLC27A1, SLC2A1, SLC2A4, SLC30A10, SLC34A2, SLC39A14, SLC5A5, SNW1, SOCS7, SOST, SRC,
SST, SSTR1, SSTR2, SSTR3, SSTR5, STAT2, STAT3, STAT5A, STAT5B, STAT6, SYAP1, TBC1D4, TCF12, TFPI, TGFB1, TGFB2, TGFBR3, THRB, TMF1, TMSB4, TRH, TRIB3, TRIM16, TRIM24, TRIP4,
TSHR, TYK2, UBE2L3, UBE3A, UCP1, URI1, USF1, VDR, VPS54, WBP2, WNK4, WT1, XBP1, YAP1, YWHAH, ZDHHC7, ZFP36, ZFP36L2, ZNF366
